Organism: Rattus norvegicus
Source: Rat Genome Database disease ontology annotations
Evidence codes: ISO sequence orthology

Genes annotated directly (3):
- Tbk1 (TANK-binding kinase 1): ISO from ClinVar PMID:25700176
- Tlr3 (toll-like receptor 3): ISO from ClinVar PMID:16199547
- Unc93b1 (unc-93B1 regulator of TLR signaling): ISO from ClinVar PMID:16199547 | susceptibility, ISO from OMIM

Disease: Herpes Simplex Encephalitis 1
Identifier: DOID:9009070
Synonyms: ENCEPHALOPATHY, ACUTE, INFECTION-INDUCED, SUSCEPTIBILITY TO, 1; HERPES SIMPLEX ENCEPHALITIS, SUSCEPTIBILITY TO, 1; IIAE1
Parent terms: is a Herpes Simplex Encephalitis
